# a431

Organism: Homo sapiens
Source: Harmonizome dataset GeneRIF Biological Term Annotations
Set type: biological term
Association: gene-biological term associations from literature-supported statements describing functions of genes
Measurement: association by literature curation

Genes (52):
- ADRB2 (adrenoceptor beta 2)
- AKT1 (AKT serine/threonine kinase 1)
- BAX (BCL2 associated X, apoptosis regulator)
- BCL2 (BCL2 apoptosis regulator)
- BSG (basigin (Ok blood group))
- CASP14 (caspase 14)
- CASP3 (caspase 3)
- CCND1 (cyclin D1)
- CD81 (CD81 molecule)
- CD82 (CD82 molecule)
- CD9 (CD9 molecule)
- CDH1 (cadherin 1)
- CDK4 (cyclin dependent kinase 4)
- CDKN1A (cyclin dependent kinase inhibitor 1A)
- DYNC1LI1 (dynein cytoplasmic 1 light intermediate chain 1)
- EGF (epidermal growth factor)
- EGFR (epidermal growth factor receptor)
- FN1 (fibronectin 1)
- FRS2 (fibroblast growth factor receptor substrate 2)
- FUT4 (fucosyltransferase 4)
- GRB7 (growth factor receptor bound protein 7)
- HBEGF (heparin binding EGF like growth factor)
- HOMER1 (homer scaffold protein 1)
- HSPB1 (heat shock protein family B (small) member 1)
- IFNG (interferon gamma)
- IKBKG (inhibitor of nuclear factor kappa B kinase regulatory subunit gamma)
- IRS4 (insulin receptor substrate 4)
- KRT13 (keratin 13)
- MAPK1 (mitogen-activated protein kinase 1)
- MAPK3 (mitogen-activated protein kinase 3)
- MAPK8 (mitogen-activated protein kinase 8)
- NET1 (neuroepithelial cell transforming 1)
- PDPN (podoplanin)
- PTEN (phosphatase and tensin homolog)
- PTGS1 (prostaglandin-endoperoxide synthase 1)
- PTGS2 (prostaglandin-endoperoxide synthase 2)
- PTK2 (protein tyrosine kinase 2)
- PTK6 (protein tyrosine kinase 6)
- RAB11A (RAB11A, member RAS oncogene family)
- RPS6KA5 (ribosomal protein S6 kinase A5)
- SORBS3 (sorbin and SH3 domain containing 3)
- STAT1 (signal transducer and activator of transcription 1)
- STAT3 (signal transducer and activator of transcription 3)
- TERT (telomerase reverse transcriptase)
- TGM2 (transglutaminase 2)
- TJP1 (tight junction protein 1)
- TP53 (tumor protein p53)
- TRPC1 (transient receptor potential cation channel subfamily C member 1)
- TRPC3 (transient receptor potential cation channel subfamily C member 3)
- TRPC5 (transient receptor potential cation channel subfamily C member 5)
- VEGFA (vascular endothelial growth factor A)
- ZEB2 (zinc finger E-box binding homeobox 2)
